# premature ovarian failure 11

Organism: Homo sapiens
Source: GenCC gene-disease validity submissions

Genes (1):
- ERCC6 (ERCC excision repair 6, chromatin remodeling factor): limited (unknown, Labcorp Genetics (formerly Invitae)) PMID:26218421 PMID:33036707

Identifier: MONDO:0014843
